GO term: lung lobe morphogenesis
Species: Homo sapiens
Database: Gene Ontology annotations
Description: The process in which the anatomical structures of a lung lobe are generated and organized. A lung lobe is a projection that extends from the lung.
Identifier: GO:0060463
Parent terms: is a anatomical structure morphogenesis; part of lung morphogenesis; part of lung lobe development
Aspect: biological process
Evidence codes: ISS sequence or structural similarity

Genes annotated directly (1):
- FGFR2 (fibroblast growth factor receptor 2): involved in, ISS
